# PPP1CA

Organism: Homo sapiens
Source: miEAA, NPInter precursor

microRNAs (2):
hsa-mir-216b, hsa-mir-24-1
